protein hydroxylation
Homo sapiens, miEAA, miRPathDB GO Biological process mature

microRNAs (1):
- hsa-miR-7854-3p
